ZBTB25 (zinc finger and BTB domain containing 25)
Homo sapiens, ChEA3 tissue library, innate immunity

Content: genes co-expressed with the factor in samples of this tissue

Co-expressed genes (300):
SPATA17, PLAG1, SIX3, DPP6, EEF1A1P31, CNDP1, SCYL3, ARID5B, NEUROD1, ARHGEF26, MAB21L3, ZNF546, SRGAP1, CTD-2062F14.2, CPEB1, AC004386.4, ANKS1B, NAALADL2, DCD, FGF8, COL8A1, SHISA2, RP11-354K4.1, SLC24A2, RP11-324H7.1,
AC006509.7, SHH, SLC13A5, NMD3, ANK3, EXPH5, EYA1, ERBB3, SHOX, RP11-24B13.2, RP11-38O23.4, MARCKSL1P2, RP11-229P13.2, KAT7, PLD5, CHST12, CDH19, OSBPL6, RIC8B, CLDN11, ASB3, AC008565.1, RPS3AP46, SKINT1L, MGA,
RP5-928E24.4, RBM22P2, CEP41, ZNF397, ZNF462, TBC1D8B, PGM5P2, SLC35A3, ZNF688, RPS6KA5, SPP2, FANCD2, PCDHA5, SLC3A1, FAM107A, GEMIN6, CHST6, UBXN6, GSDMB, PRRT2, PDZD8, OR9Q1, RIMS2, SPINK9, HNRNPA1P54,
RAD54L2, RNF152, ZC3H8, ZBTB8B, HEPACAM, ZNF280B, SAG, CDIN1, CRPPA, GOLGA6L2, NHSL1, Z97634.3, SLC60A2P1, WDR43, GJD2, RP11-350O14.18, FRK, RP11-628J14.1, CYP3A5, CCNI2, PGBD4, INPP5F, GSTO2, CCBE1, SLC4A1,
KB-1980E6.2, PKP2, CIBAR1P2, RP11-93O17.2, RNF215, RP5-994D16.11, U2AF1L4, COMP, TRIML2, GDPGP1, ETFBKMT, REXO1L1P, AFG2A, BMPR1B, ZNF285, RP11-503N18.5, RP11-325O24.5, LIX1, CA5A, MARVELD2, BTBD9, SULT1B1, PCDHB1, TRIM59, AC073065.3,
SLX4IP, GUSBP3, RIT1, ADAMTSL3, NPFFR1, CTD-2521M24.4, MS4A2, RP11-484L7.1, TMEM212, MCF2L2, TMTC3, MIX23, KCNJ6, PRKAR2A, GRAMD4P3, PLA2R1, RASEF, H2BC26, SENP5, RP11-290O12.1, CNOT7, NEK5, ZNF835, KLHL30, GPLD1,
H4C15, MTND1P23, FAM221A, SCRG1, ZNF26, ZBTB8A, DEPDC4, MYLK3, TTC19, PPIAL4G, GCNT3, TOGARAM2, FBXL17, EFNA5, LETM1, AC009060.1, POTEC, SLC30A7, CFAP54, DNASE1, HERC4, TTLL5, RP11-358L22.2, SYT14, ADAM32,
MARVELD3, KLRD1, FSIP2, METTL8, PTGR3, GABBR2, HERC2P5, HERC2P8, ZNF527, MGAT4C, PTPN14, ALG14, GOLGA6L6, COG8, ATAD3C, FAM228B, ZNF268, KCNE4, PIGR, UBE2D4, AC109486.1, CCDC122, LIPH, CMB9-22P13.1, DIP2C-AS1,
DNAL1, RPSAP48, MANSC1, ZNF829, SLC9A4, PPM1K, MIA2, ZNF70, FBXL18, RNFT2, TMEM144, ZNF891, WDR31, MINAR2, COL28A1, KCNB1, NOPCHAP1, WDPCP, RP11-154D6.2, HOXB13, LRRC74BNL, TRIM72, PCSK5, HLA-V, ZNF426,
KPNA5, SPIRE2, MRPS23, AC008914.1, CYP2C9, TMEM45A, CYP46A1, RHD, RP11-307A17.2, ABCC9, AL023875.1, CFAP92, CDC27P1, AC156455.2, ACVR2B, EFCAB11, GANC, RP1-321E8.5, TMPRSS4, LMOD3, METTL21A, SLC4A5, RP11-113I24.1, ZNHIT1, IRAK1BP1,
SCN2B, ANXA8L1, MECOM, MOGAT3, KSR2, PDE10A, MROH7, FBXO15, CFAP74, AC008132.13, CACNA1D, HTN1, RP11-111M22.2, USP8, ORC4, SLC35E3, RP11-814E24.1, TRIM73, CFAP69, ZDHHC15, FAM241A, GOLGA6L22, IGSF9, GYG2P1, PRSS27,
RP11-451G4.2, GNAI3, MC2R, CCNB3P1, SMAD9, RP11-578F21.4, NAV3, VSIG10, ANKRD30B, SLC26A4, FGF13, MMS22L, WFDC1, CNKSR3, FGF12, MIPOL1, LCTL, SRRM4, TRMT9B, C2CD3, SLC35G5, HAS2, RUFY2, ONECUT3, CCDC169
